Disease: thrombophilia due to activated protein C resistance
Species: Rattus norvegicus
Database: Rat Genome Database disease ontology annotations
Description: A thrombophilia characterized by resistance of F5 to cleavage and inactivation and increased tendency for thrombosis that has material basis in heterozygous mutation in F5 on chromosome 1q24.2.
Identifier: DOID:0111902
Synonyms: activated protein C resistance; APC resistance; Apc Resistance, Leiden Type; Factor V Leiden Thrombophilia; Hereditary Resistance To Activated Protein C; PCCF DEFICIENCY
Parent terms: is a autosomal dominant disease; is a thrombophilia; is a Inherited Blood Coagulation Disease; is a Coagulation Protein Disorders
Evidence codes: ISO sequence orthology

Genes annotated directly (4):
- Tfpi (tissue factor pathway inhibitor): ISO from CTD PMID:11703344
- Proc (protein C, inactivator of coagulation factors Va and VIIIa): ISO PMID:25196808
- Pros1 (protein S): ISO from CTD PMID:11703344
- F5 (coagulation factor V): ISO from CTD; ISO from ClinVar PMID:11950065 | susceptibility, ISO from OMIM
